Organism: Homo sapiens
Source: Orphanet rare diseases and associated genes

Associated genes (5):
- MBTPS2 (membrane bound transcription factor peptidase, site 2): disease-causing germline mutation(s) (loss of function), PMID:27380894
- COL1A2 (collagen type I alpha 2 chain): disease-causing germline mutation(s), PMID:21438135 PMID:20301472
- SEC24D (SEC24 homolog D, COPII component): disease-causing germline mutation(s), PMID:25683121
- COL1A1 (collagen type I alpha 1 chain): disease-causing germline mutation(s), PMID:21438135 PMID:20301472
- P4HB (prolyl 4-hydroxylase subunit beta): disease-causing germline mutation(s), PMID:30913006 PMID:30948499

Disease: Osteogenesis imperfecta type 1
A mild form of osteogenesis imperfecta (OI) characterized by increased bone fragility and low bone mass that clinically manifests with increased susceptibility to bone fractures (including vertebral crush fractures), normal height or short stature (typically between 0 and -2.0 SD scores), mild (Cobb angle <30 degrees) or no scoliosis, blue sclera, and in dentinogenesis imperfecta, and mild long bone bowing bone deformities.
Identifier: ORPHA:216796
Parent terms: is a Osteogenesis imperfecta; is a Rare disorder with pigmented sclera
